6-phosphogluconolactonase activity
Pseudomonas aeruginosa PAO1, Gene Ontology annotations

Catalysis of the reaction: 6-O-phosphono-D-glucono-1,5-lactone + H2O = 6-phospho-D-gluconate + H+.

Identifier: GO:0017057
Parent terms: is a carboxylic ester hydrolase activity
Aspect: molecular function
Evidence codes: IBA biological aspect of ancestor; IEA electronic annotation

Genes annotated directly (2):
- pgl (6-phosphogluconolactonase): enables, IEA
- ppgL (gluconolactonase PpgL): enables, IBA
